GO term: peptidyl-hypusine biosynthetic process
Species: Xenopus tropicalis
Database: Gene Ontology annotations
Description: The modification of peptidyl-lysine to form hypusine, peptidyl-N6-(4-amino-2-hydroxybutyl)-L-lysine, an unusual amino acid synthesized post-translationally.
Identifier: GO:0008612
Synonyms: hypusine anabolism; hypusine anabolism from peptidyl-lysine; hypusine biosynthesis; hypusine biosynthetic process; hypusine biosynthetic process from peptidyl-lysine; hypusine formation
Parent terms: is a biosynthetic process; is a protein maturation
Aspect: biological process
Evidence codes: IEA electronic annotation

Genes annotated directly (2):
- dhps (deoxyhypusine synthase): acts upstream of or within, IEA
- dohh (deoxyhypusine hydroxylase): acts upstream of or within, IEA
